Gene list: regional
Species: Homo sapiens
Database: Harmonizome dataset GeneRIF Biological Term Annotations
Set type: biological term
Association: gene-biological term associations from literature-supported statements describing functions of genes
Measurement: association by literature curation

Genes (179):
CHRM2, SRPK1, CNTNAP2, CRB1, MKI67, FAS, PSEN1, NRG1, ESR1, MAOB, HMGB1, KRT19, HTR3A, CCR9, MIR145, GSTT1, FOXP2, INS, IRS1, COMT, API5, MUC1, PDPN, MIR143, CYP21A2,
ADRA2A, EZH2, ADARB1, MGLL, TTR, CKS2, IL1B, MICA, CDH1, CKS1B, CNTN1, CYP2A7, SLC11A2, TRNP1, ADM, PNPLA2, SCN9A, TARDBP, DAO, CA9, TP53, TAT, GRIA2, APP, BSG,
CLDN7, FASLG, AGR2, SCARB1, ACE, GSTM3, GSTM1, TGFB1, CYP2A6, IL6R, KLF4, MIR214, NOD2, DNMT1, VEGFC, KRAS, UBE2D1, CYP2C19, CD44, MUC2, KLF2, EPHB4, AR, FXYD5, KCNH2,
BPIFA1, PARP1, LEP, SLC24A5, CCR7, ERBB2, FTO, BDNF, PIK3CA, APOE, FN1, HLA-B, AURKA, LGALS3, FUT2, EIF4EBP1, PGR, SMS, HTR2A, HBB, HTR4, FXYD3, RALA, GATA3, VEGFA,
ZNF804A, RGS4, LDLR, COL4A6, TOR1A, MC4R, COL1A1, DRD2, LRP1, S100A11, FOXP3, TYK2, VEGFD, GSTO1, CYP2E1, GAD2, OPRM1, SNAP25, RHOA, SNCA, ANGPT1, ADGRG1, IL1RN, TNFRSF11B, PTGS2,
ABCB1, SPAST, CCNB1, CD276, MECP2, TFPI, DMD, RAC1, CCK, SRSF1, MMP7, TRPC5, KIF2C, MIR92A1, BCL2, HTR1A, CYP27B1, ADRA1A, CREB1, TPM1, PRNP, HIF1A, ADRB2, MEFV, EPO,
CEACAM5, VDR, SNRPE, BARX1, SOD1, SLC6A4, SLC6A3, KLK6, AKR1C2, PITX3, MIR137, MAPK7, IGF1, PRKN, TNF, DISC1, CXCR4, DTNBP1, FLT4, CYP17A1, TPH1, LCT, KCNH1, IL6, ATP7B,
DRD4, VCL, MIR210, IGF1R
